# Ca Ski

Organism: Homo sapiens
Source: Enrichr library DepMap WG CRISPR Screens Broad CellLines 2019
Set type: genes whose CRISPR knockout reduces the fitness of a cancer cell line
Resource: https://depmap.org/

Genes (344):
ACOT12, CLK2, FOSL1, RNH1, CTDNEP1, YPEL1, TIPRL, EP300, ATMIN, FBXO11, CCDC51, MRPS15, NDUFA9, DNMT1, SPTY2D1, KMT5A, NDUFA3, STAMBP, PDS5A, RBX1, GPR61, ARHGAP29, PRDX1, RELA, MEX3A,
DPPA5, AAAS, TBP, CPAP, SGPP1, CHTF18, RNF31, TRAF2, H2BC15, C16orf86, LIN54, TLK2, ACSL3, CYB5B, EAF1, NF2, ATP6V0E1, CBFB, KEAP1, GLS, KRT18, ZER1, SLC2A1, VCPIP1, GOLGA6L6,
NDUFS8, UBE2E3, ACTR3, TFB1M, TUBD1, RFK, RFWD3, MCRS1, SNRPA, KLF7, CCDC78, PARN, HNRNPUL2, BTAF1, INTS12, MUS81, ATP5MG, VPS37C, MED25, TAF1A, PITRM1, CNIH2, MED24, ACD, TRIP13,
NGDN, RASGRP2, VAC14, SLBP, MRPL46, DHX30, LAMTOR1, RBM33, SPICE1, FCGR1BP, CWC25, E2F1, DCPS, SUPT20H, SSB, TADA1, MRPL23, PRODH, TADA2B, CTU1, LLPH, MED27, GATC, PRAMEF17, PAXIP1,
LSM10, TNPO1, LCE1E, FANCI, MPRIP, UBE2C, H2BC21, CCDC125, TRIT1, QRICH1, RPUSD3, STAG1, TAF6L, ASF1B, CEP152, VPS16, COG6, PPIAL4D, CDK8, NSUN4, C6orf15, COQ7, ACTG1, APC, HSD3B7,
DRICH1, NCOA4, ARID2, PIP5K1A, GPI, AQP10, CEP135, SETD1B, EIF4EBP1, MAPK14, COL17A1, CS, CTDSPL2, E2F3, HEXIM1, GOLGA6D, POTEC, ATXN10, RNF41, PYURF, SLX1A, MRPL1, KRTAP21-1, SNX32, MAD2L1BP,
H2BC18, OR4D9, SREK1, NDUFB3, WRAP73, BTF3, CD2BP2, FIMP1, GABPB1, PIWIL3, NUP58, BRMS1, BLM, SNAP29, CUL7, CAND1, PBRM1, PPP6R3, FAAP100, KHDC4, MSRB1, EMC2, GSTM3, FBXW11, CYB5R4,
SPDYE1, SLC6A17, SMARCA5, COA6, CDK2AP2, TPTE2, KIF22, H2AC18, TIGD1, TBL1XR1, MRPL47, SLC39A10, TASOR2, ARMC6, TVP23C, TEAD3, PTCD1, CEP97, CA5A, EGLN2, BRIP1, COG7, XPOT, POLR1G, ATP5F1A,
CAMLG, HAUS2, TRMT61A, MRPL24, RHEB, LATS2, PCDHA4, COX18, FLT3, TP63, CKS1B, ADAR, MTRNR2L1, LARP4, SLC4A5, BIRC6, PDCD6IP, H2AC7, CCDC77, EPC2, GTF2H2, MOK, CCNC, ARID3A, PTAR1,
PCM1, PTGES3, AIP, PIK3CA, FAAP24, SLX4, CMIP, ATP1B3, GTF2I, LYRM2, IFT57, GNAQ, PRODH2, SOCS3, ASPM, ABCG1, FIS1, USP19, RIF1, HNRNPH3, ARNT, ANKRD52, GPAT2, ZNF133, BOLA2,
ADNP, FSAF1, LTBP3, CCP110, COQ5, LIMS1, SREBF1, RBM4, H2AC17, VDAC1, KCNK4, SLC68A1, H2BC3, PTMA, CSDE1, DPH1, INO80E, DCP2, RAC3, RAD1, MRPL51, MINDY2, MS4A8, UBE3A, NRDC,
RPUSD4, TAMALIN, UCHL5, MTG1, TNFAIP3, ABT1, KLF5, RFC1, ATP6V0D1, CENPL, CIP2A, MTERF4, XRCC1, OGFOD1, RMI2, CIAO2A, RRAGA, VPS36, NUFIP1, H2AC14, RAD23B, CDC42SE1, ARHGEF7, TAF5L, LCMT1,
CREBBP, BRPF1, GTF3C3, NPIPA5, VPS45, TREML2, TMEM127, POTEI, EFR3A, TUFM, RPL13A, NSMCE4A, PALB2, ATP5PB, ELOA, DDN, DYRK1A, WBP1L, MRPS18C, PSMD9, KPNA6, AHR, EMC6, VPS72, PKN2,
UQCC2, DGCR8, CEP55, HNRNPCL1, NFATC2IP, MRPL22, PPME1, KCNC4, SLC3A2, FANCD2, PYGM, SSH1, OR2A1, PSAT1, NPIPB5, TRMT10C, UTP6, KMT2D, RPE65
